# autosomal dominant intellectual developmental disorder 59

Organism: Rattus norvegicus
Source: Alliance of Genome Resources disease annotations
Evidence codes: IEA electronic annotation

An autosomal dominant intellectual developmental disorder that has material basis in heterozygous mutation in the CAMK2G gene on chromosome 10q22.

Associated genes (1):
- Camk2g (calcium/calmodulin-dependent protein kinase II gamma): implicated via orthology, IEA based on CAMK2G (Hsa)

Identifier: DOID:0061033
Synonyms: autosomal dominant mental retardation 59; intellectual developmental disorder 59; MRD59
Parent terms: is a autosomal dominant intellectual developmental disorder
